# palmitoyl-(protein) hydrolase activity

Organism: Schizosaccharomyces pombe
Source: Gene Ontology annotations
Aspect: molecular function
Evidence codes: IBA biological aspect of ancestor; IDA direct assay; IEA electronic annotation; ISO sequence orthology; ISS sequence or structural similarity

Catalysis of the reaction: palmitoyl-protein + H2O = palmitate + protein.

Genes annotated directly (4):
- pdf1 (palmitoyl protein thioesterase/ dolichol pyrophosphate phosphatase fusion protein Pdf1): enables, IEA; ISO PMID:15075260
- SPOM_SPAC9G1.08C (phospholipase): enables, ISO
- SPOM_SPAC8E11.04C (palmitoyl-(protein) hydrolase): enables, IEA; ISS; IBA
- bem46 (palmitoyl-(protein) hydrolase): enables, ISO; IBA

Shown not to apply (1):
- SPOM_SPAC9G1.08C : enables, IDA PMID:40193710

Identifier: GO:0008474
Synonyms: palmitoyl-protein hydrolase activity; palmitoyl-protein thioesterase activity; palmitoyl-protein thiolesterase activity
Parent terms: is a thiolester hydrolase activity; is a palmitoyl hydrolase activity; is a catalytic activity, acting on a protein
